double-strand break repair via break-induced replication
Bos taurus, Gene Ontology annotations

The error-free repair of a double-strand break in DNA in which the centromere-proximal end of a broken chromosome searches for a homologous region in an intact chromosome. DNA synthesis initiates from the 3' end of the invading DNA strand, using the intact chromosome as the template, and progresses to the end of the chromosome.

Identifier: GO:0000727
Parent terms: is a double-strand break repair via homologous recombination
Aspect: biological process
Evidence codes: IBA biological aspect of ancestor; IEA electronic annotation

Genes annotated directly (1):
- MUS81 (MUS81 structure-specific endonuclease subunit): involved in, IEA

Genes annotated directly: involved in, IBA (6):
CDC45 GINS4 MCM3 MCM5 MCM6 MCM7
